Cell type: Fibroblasts, Ovary
Species: Homo sapiens
Database: singleCellBase
Subtypes: Cancer associated fibroblasts (CAFS)
Papers: Single-cell transcriptional profiling identifies a cluster of potential metastasis-associated UBE2C+ cells in immature ovarian teratoma | A single-cell landscape of high-grade serous ovarian cancer
Tissue: Ovary

Markers, PMID 32505346 (3):
TAGLN, COL1AI, SPARC

Markers, PMID 32572264 (3):
DCN, PDPN, THY1
